Organism: Homo sapiens
Source: Enrichr library ClinVar 2025
Set type: genes associated with a disease
Resource: https://www.ncbi.nlm.nih.gov/clinvar/

Genes (11):
IFT140, IFT81, DYNC2I2, TTC21B, DYNC2H1, WDR35, EVC2, IFT80, LBR, KIAA0753, WDR19

Gene list: JEUNE THORACIC DYSTROPHY
